Disease: TANGO2-related metabolic encephalopathy and arrythmias
Species: Xenopus laevis
Database: Alliance of Genome Resources disease annotations
Description: A syndrome that is characterized by episodic metabolic degeneration affecting skeletal muscle, cardiac muscle, and the nervous system and that has material basis in homozygous or compound heterozygous mutation in the TANGO2 gene on chromosome 22q11.
Identifier: DOID:0081386
Synonyms: MECRCN; METABOLIC CRISES, RECURRENT, WITH RHABDOMYOLYSIS, CARDIAC ARRHYTHMIAS, AND NEURODEGENERATION; METABOLIC CRISES WITH RHABDOMYOLYSIS, CARDIAC ARRHYTHMIAS, AND NEURODEGENERATION; recurrent metabolic encephalomyopathic crises associated with rhabdomyolysis, cardiac arrhythmias, and neurodegeneration; RECURRENT METABOLIC ENCEPHALOMYOPATHIC CRISES-RHABDOMYOLYSIS-CARDIAC ARRHYTHMIA-INTELLECTUAL DISABILITY SYNDROME; Recurrent Metabolic Encephalomyopathic Crises with Rhabdomyolysis, Cardiac Arrhythmias, and Neurodegeneration
Parent terms: is a autosomal recessive disease; is a syndrome; is a neuroaxonal dystrophy; is a Cardiac Arrhythmias; is a Rhabdomyolysis; is a Metabolic Brain Diseases
Evidence codes: IEA electronic annotation

Associated genes (1):
- tango2.L (transport and golgi organization 2 homolog L homeolog): implicated via orthology, IEA based on TANGO2 (Hsa)
